Organism: Candida dubliniensis CD36
Source: Gene Ontology annotations
Aspect: molecular function
Evidence codes: IEA electronic annotation

Genes annotated directly (1):
- GCN5: enables, IEA

GO term: histone H3K14 acetyltransferase activity
Catalysis of the reaction: acetyl-CoA + histone H3 L-lysine (position 14) = CoA + histone H3 N6-acetyl-L-lysine (position 14).
Identifier: GO:0036408
Synonyms: histone acetylase activity (H3-K14 specific); histone acetyltransferase activity (H3-K14 specific); histone H3-K14 acetyltransferase activity; histone lysine N-acetyltransferase activity (H3-K14 specific)
Parent terms: is a histone H3 acetyltransferase activity
